Phenotype: negative chemotaxis variant
Species: Caenorhabditis elegans
Database: WormBase phenotype annotations
Description: Any variation in the directed movement of an animal in response to chemical repellants as defined by control animals.
Identifier: WBPhenotype:0000481
Parent terms: is a chemotaxis variant
Child terms with annotated genes: osmotic avoidance variant (55); aqueous negative chemotaxis variant (14); odorant negative chemotaxis variant (36)

Genes whose perturbation gives this phenotype (10):
- akt-1 (Serine/threonine-protein kinase akt-1): (allele) WBPaper00037970
- osm-9 (Ion transport domain-containing protein): (allele) WBPaper00059397
- age-1 (Phosphatidylinositol 3-kinase age-1): (allele) WBPaper00037970
- egl-30 (Guanine nucleotide-binding protein subunit alpha): (allele) WBPaper00037778
- odr-3 (Guanine nucleotide-binding protein alpha-17 subunit): (allele) WBPaper00060627
- tax-4 (Cyclic nucleotide-gated channel): (allele) WBPaper00065019
- egl-10 (Regulator of G-protein signaling egl-10): (allele) WBPaper00037778
- nmgp-1 (Neuronal Membrane GlycoProtein): (allele) WBPaper00062210; (RNAi) WBPaper00062210
- daf-18 (Phosphatidylinositol 3,4,5-trisphosphate 3-phosphatase and dual-specificity protein phosphatase daf-18): (allele) WBPaper00037970
- tax-2 (Cyclic nucleotide-binding domain-containing protein): (allele) WBPaper00059397

Further genes annotated to more specific terms (82):
avr-14, avr-15, cat-2, che-1, che-10, che-11, che-12, che-13, che-14, che-2, che-3, daf-10, daf-19, daf-25, daf-6, dos-1, dos-2, dyf-1, dyf-11, dyf-17, dyf-18, dyf-2, dyf-3, dyf-4, dyf-6,
dyf-9, eat-4, egl-4, egli-1, eos-1, eos-2, F10C2.10, F10C2.3, fipp-1, gcy-27, gcy-33, gcy-34, glp-1, glr-2, glt-7, gpb-1, grk-2, H01G02.4, heri-1, kvs-1, lag-2, lim-4, lin-12, lst-1, mksr-2,
mpk-1, mps-1, neg-1, nhr-27, nlg-1, nsy-1, ocr-2, odr-1, osm-1, osm-10, osm-11, osm-12, osm-3, osm-5, osm-6, osm-7, osm-8, osr-1, pkc-1, pmp-4, rgs-2, rgs-3, scc-2, selt-1.1, ser-1,
ser-5, sgo-1, W02B3.8, wdr-60, Y48G1A.8, ZK507.7, ZK507.t1
